Curated Gene Ontology annotations of one organism
Evidence codes: ISS sequence or structural similarity

mitochondrial inner membrane (cellular component, GO:0005743)
- MT-CYB (Cytochrome b): located in, ISS

Organism: Fossa fossana
